Gene list: irinotecan pharmacokinetics
Species: Homo sapiens
Database: Harmonizome dataset GAD Gene-Disease Associations
Description: disease cluster belonging to disease group pharmacogenomic (Genetic Association Database)
Set type: disease
Association: gene-disease associations curated from genetic association studies
Measurement: genetic association by data aggregation from genome-wide association and other genetic association studies

Genes (8):
ABCB1 ABCC2 ABCG2 CYP3A4 CYP3A5 SLCO1B1 UGT1A UGT1A1
